# TIGD2 (tigger transposable element derived 2)

Organism: Homo sapiens
Source: ChEA3 tissue library, urinary
Content: genes co-expressed with the factor in samples of this tissue

Co-expressed genes (299):
MKRN2OS, GPR39, GPD2, OR7E91P, EXOC1, RP11-177C12.1, VANGL1, BTBD8, GPR75, BTC, NFXL1, TMEM87B, ARFIP1, ASTE1, HENMT1, PI4K2B, NIPAL1, RP11-553D4.2, OR7E62P, RP1-224A6.8, CHMP2B, PHOSPHO2, RPE, LRRC1, SPATA31H1,
CD46, CYP4Z1, AC021106.1, ABHD5, NUDT16L2P, ZFP69, SLC30A1, SLC10A7, AC026348.1, FAM20B, TRIT1, ZBTB49, RP11-225N10.3, PGM2, AC112229.1, RBM45, EEF1A1P32, CNGA1, HNRNPA1P22, NAA50, METAP1, ACSL3, FPGT, TESK2, LYPD6B,
RP11-46A10.8, RP11-244H3.4, GOLPH3L, RP11-744O11.2, BLZF1, PDIK1L, AHCTF1, RALGPS2, SFMBT1, PDS5A, AC091492.2, METTL18, OR7E22P, ZDHHC20, ACOX3, SLC25A24, ATP6V1E2, RPL12P20, PP2D1, RP11-537E18.1, ZNF436, SLC49A4, AC023271.1, SLC35D1, USO1,
CTB-179I1.3, TDRD5, IL36R, RP11-366M4.11, AC069063.2, MRPS10P2, TADA1, OXSR1, AC104058.1, RP11-315D13.1, IL20RA, HDAC1P2, RP11-390G14.1, SMYD2, C3orf49, AC018463.4, CAMKMT, EDARADD, NBPF2P, LDHAP2, AC093162.5, HSPE1P13, RP11-201O14.1, FCF1P8, EDEM3,
RP11-330C7.3, TSPYL6, SOHLH2, NAP1L4P1, EEF1B2P8, CMTM6, RP1-39G22.4, UBA3, TAF13, AC026248.1, LYPD6, FTH1P20, GRSF1, GBP7, OPA1, AC019070.1, PDCD10, NDUFAF4P4, AC094019.4, SPTSSB, RPL31P20, RP1-21O18.3, CPNE4, CBX5P1, RP11-214J9.1,
EIF2S2P5, MEIG1, NIPA2P2, CYCSP4, UHMK1, PIGZ, KLHL2P1, AC009302.2, GJB7, SH3TC2, PPARG, GPR52, NCKAP1, PEX13, AC019097.7, AC073069.2, ELOCP19, RPL5P13, RP11-568G11.4, MAP10, RP11-475E11.2, RP11-311B14.1, GFPT1, B3GNT3, CDH1,
FAM47E-STBD1, ANAPC4, YBX1P7, RPL21P32, TMPPE, DCUN1D1, DCAF17, PIGF, SMYD3, RP11-479F13.1, CMPK1, LRRC39, MIX23P3, MORF4L1P1, RP11-586E1.1, CD58, TRIM60P14, RP11-271C24.3, RP11-529H22.1, RP11-453E17.4, RP5-864K19.6, MSL3B, ANXA2P1, RP3-382I10.7, NONOP2,
AC007919.19, RP11-426K3.1, AC024067.1, GORAB, ESRP1, PTPN2P1, AC097721.1, TSLIG2, AC074367.1, GGNBP1, ABCA11P, LDAH, DUTP1, PTTG2, NBEAL1, RP11-767N6.2, FCF1P7, STYK1, WDR26, LAMTOR5P1, RP11-780M14.1, ZNF217, HSPA8P19, RP11-182I10.2, AURKAP1,
RP4-657E11.10, TLCD4-RWDD3, RP5-966M1.7, CALR4P, HNRNPA1P59, RPL17P17, HMGN1P8, PABPC1P1, RP1-206D15.5, RP11-216N14.7, RP11-717K11.2, FASTKD2, PKN2, FTH1P24, WDR53, EEF1B2P7, RAB10, TMEM144, RP11-289A15.1, DIPK1A, RP11-392O18.2, RP11-814E24.3, INPP4B, RPSAP16, ZFP69B,
PPP1CB, NDUFB4P1, RP11-775J23.2, B4GALT4, SUMO1P3, ZNF670, AC005517.3, STRN, MTND4P23, RP11-539G18.1, GCSAM, TBL1XR1, GNPDA2, SERBP1P5, RP4-641G12.4, RP4-591B8.2, RP11-241F15.1, SELENOI, SCFD2, SLC20A1, AC006994.1, RP11-382D8.3, RP11-365D23.4, KRT7, MOCOS,
GAPDHP39, ZDHHC23, RP11-334A14.2, AC012513.4, AC016142.1, AC104981.1, AL133335.1, TXNP6, ADGRF4, MTND4P26, FCF1P2, RP11-439E19.6, RP11-690I21.1, HSPE1P27, DPRXP1, TBCAP3, HSPE1P25, CHCHD4P5, GUF1, RP11-608O8.2, KATNBL1P2, MYCBP, SNX5P1, RP1-102G20.4, VPS26AP1,
ATP11B, PPP1R8P1, UBA6, WDR5B, CDKL4, APOBEC4, ACKR4, ENTPD3, DDI2, RP11-537I16.2, HSPA8P18, GAPDHP49, VPS26BP1, AC104651.3, HMGB3P9, RP11-568K15.2, QSOX1, STX19, DNAI3, OR7A19P, GDI2P2, RAD51AP1P1, CCNG2, MTIF2
